# Zfp639 (zinc finger protein 639)

Organism: Mus musculus
Source: DoRothEA
Confidence scale: A (highest, curated) to E (lowest, predicted from motifs or co-expression)

Confidence C, negative mode of regulation (29):
Ahctf1, Csde1, Ctbs, Dnm1l, Epm2a, Hipk3, Hmgb1, Mapk9, Mef2a, Mtdh, Pds5b, Phf10, Ppp2r5c, Ppp4r3a, Ptp4a2, Ptpn11, Rheb, Rnf38, Ro60, Samd8, Sec22c, Septin2, Sin3a, Slc30a5, Ube3a,
Uri1, Zc3h7a, Zfp143, Zzz3
